# Congenital chromosomal disease

Organism: Homo sapiens
Source: Enrichr library DisGeNET
Set type: genes associated with a disease
Resource: https://www.disgenet.org

Genes (496):
DCLRE1B, SATB2, RFX5, GNAQ, PDXK, PLAG1, MDM2, BMP1, AURKA, MLLT10, BCR, KCNRG, MIR371A, ALL1, XRCC3, PLSCR1, MSC, ASXL1, HOXD@, IGHV3OR16-7, THY1, ABCD1, BMI1, HRAS, PRDM1,
FBN2, NF2, IGHV1-12, ZMPSTE24, BIRC3, RASSF1, MAP3K3, USP1, DNAJB1, ZNF629, OPN1SW, DERL3, STIL, CRIPTOP6, TP53BP1, CRP, TBX1, EYA2, MIP, PARP1, KMT2E, CCNO, GLI3, MUS81, F2R,
HLTF, PAFAH1B1, HPGDS, UHMK1, CDH1, MIR15A, TMPRSS2, EDIL3, MSH6, LSAMP, VEGFA, PEDS1, DAP, AVP, MEIS1, KDR, TWSG1, MOGS, PAH, COL1A2, SAI1, COPS5, PLAT, CDK2, SLITRK1,
RENBP, PMEL, KAT6B, IGHV3-69-1, ZFPM2, ZNF763, SCLY, APC, FANCG, ERCC5, DRD2, SSB, CA13, EPAS1, MALT1, SS18L1, IGF1R, OCM, MECOM, NOTCH1, REV1, NRXN1, PCNT, TFRC, ANOS1,
SOX2, EVPL, CYP2B6, HTC2, SPOP, CDK4, GSTA1, MKKS, MOS, AVPR2, GPI, RUNX2, TNF, ITGAM, MECP2, ROS1, IMPA1, KAT6A, ZNF253, MS4A1, RET, VIM, A2ML1, LOC102723407, PAX2,
CHD7, HRX, SDS, NUP98, BCL11A, UIMC1, BAP1, TNFRSF10D, PIK3CG, HOXB@, TBL1XR1, FLT1, CDKN2B, AURKB, IL15, BRD2, PDGFRB, DEL13Q14, ERCC1, TAL1, SUB1, DNAI4, HCCS, SHH, ETV6,
GSTK1, AICDA, RREB1, WRN, WDR48, PDLIM7, PAX8, BCL7A, ZNF436, MSH2, CRTC1, FCGR2B, NPM1, ALB, RALGAPB, RTL1, AZIN2, IGFBP7, HMGA2, IBD2, KRT7, ANIB1, COX8A, EGFR, REL,
PR@, KITLG, TRBV20OR9-2, FOS, XRCC4, CD6, DDB2, TGFB1, NCOA2, SARDH, EFS, GGT1, POU4F1, BRAP, ACKR3, TNNI3, SCD, GADL1, CBL, CENPS, EWSR1, CD33, LMO2, CDKN1C, TERT,
MNDA, JAK2, FOXC1, SLX4, DDIT3, TP53, RAD51C, PRAM1, STS, GJB2, CYP2E1, TYR, ACD, MAML2, ZNF569, NUP214, SYVN1, ITGA4, HERPUD1, KRT18, BCL2, PML, EEPD1, GYPA, PTPN11,
ERBB2, MVD, MIR375, OPN4, UBE2V1, NAT1, GLB1, MLLT11, MPO, ELF5, NBN, MPG, PTPRU, MAP3K8, XPA, SULT1A2, BRCA2, LEPQTL1, MTR, ZAP70, BCL10, LMBR1, CDKN2A, SIRT1, TP63,
SHANK3, SEM1, INSRR, NRAS, NAT2, EZH2, EXT1, NXT1, TOPBP1, S100A4, FUT4, EXT2, SCT, MTTP, KCNQ1OT1, RB1, TCL1A, ABCB4, QPCT, CXCL14, PAX5, CSF3R, UBL7, GSTM1, LYL1,
TYRO3, FGFR1, SULT1E1, INTS1, CASP3, CASP2, CDR3, GGTLC4P, FANCD2, GADD45G, GGTLC5P, STC1, CCND1, TBC1D9, MIB1, RTEL1, PBX1, FLT3, PTPRD, XRCC6, CRLF1, TSC1, MTOR, ITGAL, PEDS1-UBE2V1,
LBX1, RPS19, B2M, NCAM1, POLB, IRS1, WDR20, NCOA3, OPRM1, HDAC4, MRPL28, MKI67, MED12, HOXA9, CLLS2, DERL1, GSTT1, COIL, USP6, LUC7L3, FOXP1, CSF3, LAIR1, UCN, ATM,
EPHX1, SNAP25, CENPS-CORT, DLL1, KLF4, COL11A2, BCL6, HOXD13, BRCA1P1, DURS1, PTCH1, ELN, IL1R1, SOX9, BRCA3, RTL5, TNS3, POU3F2, MYCN, MBTPS2, LBR, PTEN, NR4A3, SLC25A3, LMNA,
BRAF, FHIT, CCND2, SH3PXD2A, TNC, GGT2P, LRMDA, KIT, CCNE1, YWHAE, MCPH1, KRAS, TLX3, AKR1A1, MTHFR, CDX2, MBTD1, HPRT1, SET, SIRT2, KMT2A, SLCO6A1, PGP, ERCC2, OTC,
NKAIN2, SDC1, PRKACA, ABCB1, PIK3CD, MAP3K20, CDC25A, RPS6KA3, MYC, YY1, NLN, SETD2, RAD51, BLM, NLRP2, HMGA1, TET2, CDT1, CD24, IL6, BRCA1, GGTLC3, SHOX, FANCI, EPCAM,
XPC, PAPPA, HAND2, MAD2L2, CD99, TEC, MIR193B, TREH, DEK, ACE, XRCC5, MLANA, IGK, CBFB, MLLT3, CRYGD, KCNA3, CBX2, TNFRSF8, PROM1, PSMB6, RUNX1T1, SRC, RGS22, POT1,
PIK3CA, ALK, TP73, MLH1, FMR1, DOCK1, CD38, AR, XRCC1, STMN1, CYBB, CDK6, CD34, CD19, NR1H2, PIK3CB, AKT1, LOC105379528, CHDH, GLI2, VIPR1, MYH11, TFPI, IFNA2, CCR7,
KRT5, H2AX, TCL6, KMT2D, NSD2, F9, TWIST1, GSTP1, CYP1A1, REG1A, AFP, FANCB, LILRB4, CHEK1, HSPA2, SF3B1, LOC390714, ITGA2B, MTMR11, KRT20, ABL1, PDGFRA, CHORDC1, FAS, MN1,
PGD, BRIP1, RUNX1, GSTM2, WNT1, CD40LG, IGH, PKNOX1, RAD51B, JAZF1, FCGRT, DLX5, CAT, TLX1, IGF2, CEBPA, SDHB, RARA, PDHA1, RRAD, SPTBN1
